Organism: Homo sapiens
Source: Human Phenotype Ontology gene annotations

Genes with this phenotype in their diseases (2):
- FLNA (filamin A): intestinal pseudoobstruction, neuronal, chronic idiopathic, X-linked (OMIM:300048)
- ZBTB20 (zinc finger and BTB domain containing 20): Primrose syndrome (OMIM:259050, 6/8)

Phenotype: Increased size of the mandible
Identifier: HP:0040309
Synonyms: Large jaw
Parent terms: is a Abnormal mandible morphology
